ZNF592 (zinc finger protein 592)
Homo sapiens, ChEA3 tissue library, prostate

Content: genes co-expressed with the factor in samples of this tissue

Co-expressed genes (300):
SRCAP, NCOR2, MGRN1, CREBBP, KMT2D, SRRM2, EP400, MLXIP, PKD1P6, PKD1, SETD1B, SMARCC2, ZZEF1, ZNF609, TSC2, MADD, FBRSL1, CLEC16A, MBD6, SUPT6H, GTF3C1, GOLGA3, PHRF1, WNK1, RAI1,
MTCL2, CLK3, LMF1, EVC, SIK2, YLPM1, ATN1, RAB11FIP3, FBRS, ZMIZ1, PKD1P1, CCDC88C, SIPA1L3, RP11-958N24.1, PRRC2B, MECP2, IGSF9B, FAM193A, PACS2, ARHGAP17, EHMT1, SGSH, ZC3H4, MLLT6, BRF1,
MIDEAS, HERC2, BRD4, LA16C-431H6.6, PTPRS, ZFHX2, KATNIP, VPS53, ULK1, KLC1, LRP1, HECTD4, PPP1R13B, PHF12, TACC2, RP11-1212A22.1, CABIN1, CHD3, UBALD1, NFIC, MAP1A, FOXP4, PACS1, EP400P1, CEP164,
ACIN1, NUMA1, GALNS, TNRC6C, KMT2B, KDM4B, SHANK2, SEC16A, MAU2, TBC1D16, TOM1L2, MAPK8IP3, MARK2, EVL, EXOC7, POLR2A, MAP3K12, TNRC18, SMG6, MNT, RPTOR, PRR12, DIP2C, SAMD4B, CSNK1D,
ANKRD11, TLE3, ERC1, SIN3A, CRTC3, ARHGEF17, GTPBP1, CRAMP1, TEP1, ZFYVE26, MCF2L, UBAP1L, RP11-5A19.5, PLEKHM1P1, NCKAP5L, MZF1, BICRA, CDC42BPB, RIN3, RABEP2, PIP5K1C, SGSM2, USP36, ZNF500, TECPR2,
TBC1D10C, FLCN, AMBRA1, MAPT, RTEL1-TNFRSF6B, CACNA1C, NPIPA1, IGHMBP2, HCFC1, TRRAP, RANBP10, HERC1, CDK12, CRTC1, SETD1A, ATXN2L, BAZ2A, RREB1, DMWD, SF1, CDHR5, SIN3B, MYO15B, SETBP1, IFT140,
VMAC, ARID1A, SYNRG, KDM2A, ZNF236, RBM23, TP53BP1, KDM6B, EME2, SNX29, KMT2A, CEP170B, ATXN2, MRTFB, AKT2, TMEM198B, MAN2C1, ABR, SLC25A29, CGNL1, CNOT12, NEO1, CBFA2T2, MAVS, CCDC57,
NPIPB3, WWP2, ASPG, SYT7, FBXL8, EP300, KANSL1, RNF213, FOXK1, TRPV1, POLR3E, SPTBN2, SFSWAP, CICP14, MAN2A2, ACACB, HIC1, HUWE1, PIEZO1, PLEKHO2, GOLGA2P7, PHF21A, NISCH, C2CD3, ZC3H7B,
TYRO3P, INO80E, NPRL3, RP11-192H23.4, DOCK6, ZNF469, DNHD1, EPN2, GATD1, FLYWCH1, NFASC, SH2B3, ADCY6, UNKL, CIITA, PLEKHM1, TMEM120B, AMDHD1, SH3GL1P1, PNPLA7, ASPSCR1, SNRNP70, IGF1R, FYCO1, PHLDB1,
CLMN, TNS2, GTF2IP13, NPLOC4, FOXJ2, POLM, HTT, LTBP3, SEMA4D, FMNL3, AP2A2, MAML1, CSAD, BBS5, PIGL, KLHDC4, NEIL1, NR4A1, EPS15L1, NCOA6, NRDE2, STARD9, LENG8, AKAP13, DIP2A,
CARNS1, KLHL29, ARHGEF40, ZNF710, WDR73, C15orf40, NUP214, SMYD4, TCF25, RASEF, ZNF423, HSF4, SLC22A20P, TNRC6A, ZBTB16, SH2B1, SLC8B1, CACNA1H, PHF2, CYBC1, ZNF746, AKNA, OBSCN, NUTM2D, NATD1,
CUX2, TUBGCP6, SLX4, WHRN, PCNX1, FBXL14, CRY2, EFCAB12, DTX2P1, GOLGA2P10, ATP6V0A1, GIT2, ABCC1, RBM19, EEF2K, KLHL36, SUGP2, DOT1L, SMG1P4, POLR2J3, SEPTIN1, PPP1R26P1, FHIP1B, SLC27A1, CHD6
